Organism: Homo sapiens
Source: miEAA, miRWalk GO mature

microRNAs (11):
- hsa-let-7b-5p
- hsa-miR-124-3p
- hsa-miR-128-3p
- hsa-miR-16-5p
- hsa-miR-26b-5p
- hsa-miR-296-3p
- hsa-miR-335-5p
- hsa-miR-34a-5p
- hsa-miR-375-3p
- hsa-miR-590-3p
- hsa-miR-671-5p

microRNA set: GO0009744 response to sucrose stimulus
